Escherichia coli O157:H7 str. TW14359: curated Gene Ontology annotations
Source: UniProt-GOA
Evidence codes: ISS sequence or structural similarity

host cell cytoplasm (cellular component, GO:0030430)
- espF(U) (Secreted effector protein EspF(U)): located in, ISS
